Transcription factor: FOXL1 (forkhead box L1)
Species: Homo sapiens
Database: ChEA3 tissue library, muscle
Content: genes co-expressed with the factor in samples of this tissue

Co-expressed genes (300):
NIBAN2, GPR176, TRAM2, DOK1, AXL, ARPC1B, CAP1, CTTN, SLC35B2, MYOF, CORO1C, GNG12, UBE2Z, CLMP, TCIRG1, MVP, ERGIC1, SLC25A43, TRPV2, RCN3, FAM114A1, CAVIN1, CHPF2, ANO10, AP1S1,
GNAI2, SHC1, MGAT1, SYT11, SFXN3, EMP3, CLIC1, ADAMTS2, SURF4, VIM, TRADD, RAB11FIP5, B3GNT9, NUDT18, LOXL1, ARSJ, EIF2AK4, SGPP1, CD151, ASL, TWF1, TPD52L2, GLTP, SH2B3, DNAJC5,
FRMD6, AP3S1, MGAT2, STK17A, ARF6, VKORC1, LTBR, EHD2, FNDC4, COPG1, CCIN, PHETA2, TRAM1, TM9SF1, KDELR3, TNFRSF1A, CYFIP1, PI4K2A, MPG, CAPN2, TMEM43, GLIPR1, RAB3B, RRBP1, TAGLN2,
SLC71A2, TOR1A, SLC39A13, FCHSD1, SLC9D1, APMAP, CDC50A, FN1, SEC61A1, ANKRD13A, PPP1R18, XPO6, DCTD, CD44, PDCD1LG2, SLC2A10, ERLIN1, ALG1, ITGB5, IMPDH1, OSMR, DGKA, STX2, RNH1, ERLEC1,
SYDE1, ELOVL1, TEKTIP1, AHRR, GLT8D1, CAPN5, RP11-686D22.3, STAT6, MSN, TTC7A, TSPO, CMTM6, LRRC59, SLC1A1, RAB34, SERPINB8, PLCB3, SMPD2, RAB5C, SPTLC1, RAB13, ABL1, MYO1C, IKBIP, MMP17,
CAVIN3, RP11-673E1.3, WDR1, TRIP6, MAN2B2, MYDGF, GMPPA, FUCA2, TPBG, BASP1, VANGL1, TPM4, LGALS1, RAB35, ARPC4, IFNWP19, NAB2, ALG2, MEIS3P1, GALNT5, EXT2, ADAM9, CORO1B, SGMS2, LAMP1,
COL1A2, EFEMP2, TGOLN2, C11orf24, PLCD1, VEGFC, MYD88, TSPAN4, LMNA, TM2D2, LRP10, SPOCD1, ISY1-RAB43, NAALADL1, SWAP70, PLOD1, CORO2B, TMEM248, CERCAM, SNX7, AP2M1, RHOC, RALB, GBA1, SNAPC2,
RRAS, MTHFD1L, BAX, TGFBR2, MRC2, SLC35B3, SEC14L2, SEC24D, GJD3, PPM1M, TFE3, BZW1, CCND1, PDCD6, ATP8B2, RIC8A, MMP14, ADSS2, SMURF2, GTF2E2, SH3GL1, EVA1A, GALNT10, HRH1, SRXN1,
C2CD2, RAB32, SLC10A3, G6PD, CDR2L, NECAP2, OSBPL5, CDK2AP1, S100A16, GNL1, CANT1, SMIM3, FAS, DEGS1, CDR2, PXDC1, TMEM165, MMP24OS, DAP, KDELR2, PFKL, SPATA2L, TMEM256-PLSCR3, SLC66A3, CERS2,
LOXL3, TBC1D2B, CREB3, SHKBP1, HEXB, LASP1, POLH, SLC35C1, KIF3B, SNX33, MFSD12, MXRA8, APPL2, ACTL10, ITGB1, ACTN4, COTL1, OAT, MAN1B1, RHBDF1, P3H3, ECM1, RRAS2, TCTN3, TNFRSF10D,
UNC45A, TMEM214, INSYN2B, DGKQ, RGS19, PAPSS2, VOPP1, RNPEP, FBXL9P, TLCD1, PDIA5, CNOT12, SEMA7A, FIBCD1, CRK, TXLNA, AIDA, MSANTD3, TBC1D10A, SLC20A1, PARP4, CRIM1, SRPX, UBASH3B, ALDH18A1,
AC108463.2, MARVELD1, TMED7, NANS, BACE1, CALU, SNX17, IKBKG, NEK6, SEC22B, ANXA2, CDC42EP2, MINPP1, NQO1, POFUT2, SMARCD2, RBP5, RASA3, CLTA, ACLY, STX1A, GNPNAT1, RNF24, CHST7, RGS7
